Organism: Xenopus tropicalis
Source: Alliance of Genome Resources disease annotations
Evidence codes: IEA electronic annotation

Associated genes (1):
- scn8a (sodium channel, voltage gated, type VIII alpha subunit): implicated via orthology, IEA based on SCN8A (Hsa)

Disease: benign familial infantile seizures 5
A benign familial infantile epilepsy that is characterized by afebrile partial complex or generalized tonic-clonic seizures occurring between 3 and 12 months of age with a good response to medication and no neurologic sequelae and that has material basis in mutation in the SCN8A gene on chromosome 12q13.
Identifier: DOID:0081118
Synonyms: benign familial infantile convulsions 5; BFIC5; BFIS5
Parent terms: is a autosomal dominant disease; is a benign familial infantile epilepsy
